Organism: Caenorhabditis elegans
Source: WormEnrichr library Anatomic Associations WormBase 2018
Set type: genes associated with an anatomical structure

Genes (29):
- frpr-4 (G-protein coupled receptors family 1 profile domain-containing protein)
- rig-6 (Contactin rig-6)
- unc-42 (Homeobox protein unc-42)
- fax-1 (Nuclear hormone receptor family member fax-1)
- grk-2 (G protein-coupled receptor kinase 2)
- unc-3 (Transcription factor unc-3)
- tor-2 (Torsin)
- wrk-1 (Ig-like domain-containing protein)
- kel-8 (BACK domain-containing protein;BTB domain-containing protein;Kelch-like protein 8)
- add-1 (Adducin-related protein 1;Class II aldolase/adducin N-terminal domain-containing protein)
- rig-1 (neuRonal IGCAM)
- ast-1 (Transcription factor ast-1)
- cam-1 (Tyrosine-protein kinase receptor cam-1)
- ace-2 (Carboxylic ester hydrolase)
- glr-2 (Glutamate receptor 2)
- nmr-1 (LITAF domain-containing protein)
- lin-11 (Protein lin-11)
- grld-1 (RRM domain-containing protein)
- cho-1 (High-affinity choline transporter 1)
- magi-1 (Guanylate kinase;Membrane-associated guanylate kinase, WW and PDZ domain-containing protein 2;PDZ domain-containing protein)
- acc-1 (Acetylcholine-gated chloride channel subunit acc-1;Ligand-gated ion channel 50)
- unc-17 (Vesicular acetylcholine transporter unc-17)
- msi-1 (RNA-binding protein Musashi homolog 1)
- flp-1 (SQPNFLRF-amide)
- tax-6 (Serine/threonine-protein phosphatase 2B catalytic subunit)
- ser-1 (G-protein coupled receptors family 1 profile domain-containing protein)
- ncam-1 (NCAM (neural cell adhesion molecule) homolog)
- glr-1 (Glutamate receptor 1)
- ncs-1 (Neuronal calcium sensor 1)

Gene set: AVEL(WBbt:0003864)
